very long-chain fatty-acyl-CoA catabolic process
Mus musculus, Gene Ontology annotations

The chemical reactions and pathways resulting in the breakdown of very long-chain fatty-acyl-CoAs, any derivative of coenzyme A in which the sulfhydryl group is in a thioester linkage with a very long-chain fatty-acyl group. A very long-chain fatty acid has an aliphatic tail containing more than 22 carbons.

Identifier: GO:0036113
Synonyms: very long-chain fatty-acyl-CoA breakdown; very long-chain fatty-acyl-CoA catabolism; very long-chain fatty-acyl-CoA degradation
Parent terms: is a very long-chain fatty-acyl-CoA metabolic process; is a fatty-acyl-CoA catabolic process
Aspect: biological process
Evidence codes: ISO sequence orthology

Genes annotated directly (1):
- Abcd1 (ATP-binding cassette, sub-family D member 1): involved in, ISO
